Organism: Homo sapiens
Source: miEAA, miRPathDB GO Biological process mature

microRNAs (1):
- hsa-miR-9-5p

microRNA set: positive regulation of transcription from RNA polymerase II promoter involved in myocardial precursor cell differentiation
